dorsal/ventral pattern formation
Mus musculus, miEAA, miRPathDB GO Biological process mature

microRNAs (2):
mmu-miR-133a-3p, mmu-miR-133b-3p
